DNA topological change
Nakaseomyces glabratus CBS 138, Gene Ontology annotations

The process in which a transformation is induced in the topological structure of a double-stranded DNA helix, resulting in a change in linking number.

Identifier: GO:0006265
Parent terms: is a DNA metabolic process; is a DNA conformation change
Aspect: biological process
Evidence codes: IEA electronic annotation

Genes annotated directly (1):
- CAGL0J11660g: acts upstream of or within, IEA
